# Hyperkalemia, diminished renal excretion

Organism: Homo sapiens
Source: DisGeNET, all sources
Class: Pathologic Function

Score 0.1 to 0.3 (6):
- CACNA1S (calcium voltage-gated channel subunit alpha1 S)
- CLCNKB (chloride voltage-gated channel Kb)
- CYP11B2 (cytochrome P450 family 11 subfamily B member 2)
- GABRA3 (gamma-aminobutyric acid type A receptor subunit alpha3)
- SLC12A3 (solute carrier family 12 member 3)
- KCNJ18 (potassium inwardly rectifying channel subfamily J member 18)

UMLS: C0268024
